Transcription factor: ZNF530 (zinc finger protein 530)
Species: Homo sapiens
Database: ChEA3 tissue library, prostate
Content: genes co-expressed with the factor in samples of this tissue

Co-expressed genes (300):
HAUS8, DPF1, TMEM210, RP11-334A14.2, AC009977.1, VENTXP4, RP11-1348G14.1, DSTNP2, TMEM221, FCRL1, RP11-182I10.2, OTUD6A, RP11-680E19.1, PRDX3P2, CAGE1, ACTG1P9, SLC2A14, RP3-476K8.4, ZIM3, FNDC7, PRDM14, RP5-849H19.2, APOC1P1, RP11-175P13.3, TMA16P2,
SDHAF4, TTC24, CIMAP2, FCRL2, CCDC27, AUNIP, CIMIP5, AK7, SCN1A, RP5-859M6.1, CTD-2547L16.3, GSDMA, PGA3, RPS15AP6, CENPI, SLC25A19, TERB2, NANP, UTS2, RP11-182I10.1, XKR8, RP11-231P20.5, MYBPC3, LLNLF-173C4.1, GINS3,
NAP1L4P1, FTH1P22, RPEP3, SMAP2, VRTN, RP11-4K3__A.3, DR1, FUT1, FOXI3, RP4-803A2.2, NADK, CYP21A1P, ANKRD55, UBE2L5, SULT2A1, NPAP1P2, SLC2A3P2, HSD3BP4, RPL23AP17, RP11-403I13.10, DDX11L1, SASS6, RPL39P6, RP11-603J24.7, RP11-216N14.5,
SWSAP1, H2BC20P, UBE2V2P4, SIAH3, CTC-539A10.7, IRGM, USH1G, KRT18P57, ACP7, AC012454.4, RP1-125I3.4, SLC9B1, HMGN2P17, VSIG8, NPM1P39, DCLRE1B, KCNAB2, RPS13P2, KRT17P5, MIOX, RP11-462B18.1, AKR1B10P2, RPA2, PNPLA1, GDPD2,
TSACC, GJD4, HTR3B, INKA2, BHMT, FCRL6, TSEN15P2, CFAP45, AIM2, FCRL3, EIF2S2P5, RP11-201O14.1, ELMOD1, RP1-39G22.4, CYP3A43, BNIP3P37, RP5-1065J22.2, RP11-569G9.7, VHLL, GDF5-AS1, B3GALT1, PANO1, GARIN2, RPL5P4, DNAI3,
WNT9B, GPR83, COA7, PRAMEF1, PIK3CD, OR6K1P, FABP2, TBC1D31, MTX1LP, CA14, PAX4, DBIL5P2, HSD3B2, RP11-413E1.2, GNAT2, KRT17P7, RP4-728D4.3, MS4A10, YTHDF2P1, RP11-44F14.1, RP11-347J14.4, COX6CP13, HSPE1P25, RP11-759F5.1, ABC13-48559800H2.1,
MADCAM1, AL365202.1, GAPDHP33, ZMYM1, RXFP4, TOE1, HSD3BP5, TLCD3B, RP11-460G11.2, RP4-604A21.1, RP1-134O19.3, SCNM1, RP11-190A12.7, RP11-558F24.2, RP11-82K18.2, INHBE, GAPDHP32, MRPL53P1, RP11-272L13.2, NDE1P2, UBIAD1, RP5-994D16.12, RP11-430G17.1, STIL, E2F2,
RP11-101O6.2, RP11-430H12.2, RP1-228H13.2, RP11-363H12.1, KCTD21, RP4-717I23.2, MT2P1, SDHDP6, RPS6KA1, SEC63P1, VWA5B1, RASGRP4, MT1XP1, CD1B, FCGR1CP, RP11-451O13.1, NOC2LP2, RP11-460I13.6, IL6R, RPS3AP12, RAD1P2, RP4-730K3.3, RP4-641G12.3, RP5-892F13.2, CRX,
ZNF695, PYHIN1, IGHVII-28-2, RP11-426L16.10, RPL26P9, RP4-591B8.2, A3GALT2, CD300LD, LRRC71, ISG20L2, RP11-335E14.1, HSPD1P6, CPLX4, C2CD4D, RP5-1155K23.4, BLACE, AL445183.1, MYCBP, IARS2P1, RP5-994D16.11, OR10J2P, CHIAP1, HMGN1P5, MPTX1, RPL7AP15,
AL365181.1, RP11-666A1.7, DPPA2, HORMAD1, SNTG1, RP5-1118D24.2, FGR, MAP2K4P1, CD1A, CYCSP51, RP5-908D6.1, RP4-713B5.2, ODCP, RP11-404O13.4, ATP1B4, NRBF2P3, CA6, POU5F1P4, TIPE2, RP5-1053E7.3, ZBTB3, RP4-620F22.3, DNAJB7, CYB561D1, ETV3L,
RP11-2I17.1, CCDC18, RUMY2, THEM5, S100A7A, PADI4, RP11-293K19.1, S100A5, CSF3R, TNFSF11, RP11-5P18.1, ACTG1P20, ANXA9, SH2D2A, RP11-132G19.3, MYPN, CYCSP52, MNDA, TMPRSS11B, BSND, PINLYP, RP11-540D14.8, UBE2V2P3, RP11-272L13.4, MECR,
GPATCH3, FCER1A, INSL3, CLCA3P, TMPRSS3, KRT8P45, GAPDHP72, TTBK1, AC243756.1, TMPRSS12, LYSMD1, SPACA7, RP11-475E11.2, XXBAC-BPG111L9.8, FAM181B, DNA2, C2orf80, MAP3K15, FCGR1A, RP11-762H8.2, S100A9, RP11-492D6.3, FSD1, SHLD1, CLSPN
